# response to UV

Organism: Rattus norvegicus
Source: Gene Ontology annotations
Aspect: biological process
Evidence codes: IBA biological aspect of ancestor; IEA electronic annotation; IEP expression pattern; ISO sequence orthology; ISS sequence or structural similarity

Any process that results in a change in state or activity of a cell or an organism (in terms of movement, secretion, enzyme production, gene expression, etc.) as a result of an ultraviolet radiation (UV light) stimulus. Ultraviolet radiation is electromagnetic radiation with a wavelength in the range of 10 to 380 nanometers.

Genes annotated directly (18):
- Brsk1 (BR serine/threonine kinase 1): acts upstream of or within, ISO | involved in, IEA; ISO
- Brsk2 (BR serine/threonine kinase 2): involved in, ISS PMID:15150265
- Casp9 (caspase 9): acts upstream of or within, ISO | involved in, IEA
- Cat (catalase): involved in, IEP PMID:12592055
- Cirbp (cold inducible RNA binding protein): involved in, ISS; ISO
- Ddb2 (damage specific DNA binding protein 2): involved in, IBA; ISO
- Ercc4l1 (excision repair cross-complementing rodent repair deficiency, complementation group 4-like 1): involved in, IEA
- Ercc5 (ERCC excision repair 5, endonuclease): acts upstream of or within, ISO | involved in, IEA; ISO
- Ercc8 (ERCC excision repair 8, CSA ubiquitin ligase complex subunit): acts upstream of or within, ISO | involved in, IEA; ISO
- Map4k3 (mitogen-activated protein kinase kinase kinase kinase 3): involved in, ISS; ISO
- Pclaf (PCNA clamp associated factor): involved in, ISS; ISO
- Sprtn (SprT-like N-terminal domain): involved in, ISS; IEA; ISO
- Tp53 (tumor protein p53): acts upstream of or within, ISO | involved in, IEP PMID:17724205; IEA
- Tyr (tyrosinase): involved in, IEP PMID:6175546
- Usp1 (ubiquitin specific peptidase 1): involved in, ISS; IEA; ISO
- Uvssa (UV-stimulated scaffold protein A): involved in, IEA; ISS; IBA; ISO
- Xpa (XPA, DNA damage recognition and repair factor): acts upstream of or within, ISO | involved in, IEP PMID:35390524
- Xpc (XPC complex subunit, DNA damage recognition and repair factor): involved in, IEP PMID:35390524

Genes annotated directly: involved in, IEA; ISO (7):
- Cdkn2d (cyclin dependent kinase inhibitor 2D)
- Ercc4 (ERCC excision repair 4, endonuclease catalytic subunit)
- Prkaa1 (protein kinase AMP-activated catalytic subunit alpha 1)
- Dtl (denticleless E3 ubiquitin protein ligase adapter)
- Elane (elastase, neutrophil expressed)
- Ccar2 (cell cycle and apoptosis regulator 2)
- Ube4b (ubiquitination factor E4B)

Genes annotated directly: acts upstream of or within, ISO (21):
Trex1, Ercc2, Cdkn1a, Rpain, Pml, Col6a2, Mapk8, Rad18, Casp3, Ercc6, Ro60, Hus1, Uaca, Col6a3, Casp7, Col6a1, Gnat2, Tipin, Casp14, Pmaip1, Msh6

Genes annotated directly: involved in, ISO (12):
Tp53i13 Usf1 Primpol Trim32 Map2k7 Ube2b Men1 Ube2a Sirt6 Ercc3 C1h10orf90 Zranb3

Further genes annotated to more specific terms (125):
Actr5, Akt1, Aldh3a1, Aqp1, Atf4, Atr, Aurkb, Bak1, Bax, Bcl2, Bcl3, Brca2, Ccnd1, Cers1, Cops9, Crip1, Cryaa, Cul4a, Cul4b, Dcun1d3, Ddb1, Ddias, Dhx36, Dsg1, Egfr,
Ei24, Eif2ak4, Eif2s1, Ercc1, Fbxw7, Fech, Gdf1, Gpx1, H2ac1, H2ac10, H2ac12, H2ac18, H2ac20, H2ac21, H2ac23, H2ac25, H2ac4, H2aj, H2ax, Hist1h2ac, Hist1h2af, Hist1h2ah, Hist1h2ai, hist1h2ail2, Hist1h2al1,
Hist1h2an, Hist2h2aa2, Hmgn1, Hyal1, Hyal2, Hyal3, Il12a, Il12b, Ino80, Ivl, Kdm1a, LOC100910554, Map3k20, Map3k4, Mapk11, Mapk13, Mapk14, Mapk9, Mc1r, Mdm2, Mettl3, Mfap4, Mme, Mmp1, Mmp2,
Mmp3, Mmp9, Msh2, Myc, N4bp1, Nedd4, Nfatc4, Nlrp1a, Noc2l, Npm1, Nsmce3, Opn1sw, Opn3, Opn5, Parp1, Pbk, Pcna, Pierce1, Pik3r1, Pold3, Polh, Poli, Polk, Ppid, Ppp1r15a,
Prkcd, Ptn, Ptprk, Rbx1, Rela, Rhbdd1, Rnf168, Rpl13a, Rpl26, Rpl35, Ruvbl2, Sde2, Sdf4, Sirt1, Smpd1, Stk11, Taf1, Timp1, Tmem161a, Tp53inp1, Triap1, Usp28, Wrn, Yy1, Zbtb1

Identifier: GO:0009411
Synonyms: response to ultraviolet light stimulus; response to ultraviolet radiation stimulus; response to UV light stimulus; response to UV radiation stimulus
Parent terms: is a response to light stimulus
Child terms with annotated genes: detection of UV (2); UV protection (11); response to UV-B (25); response to UV-C (15); cellular response to UV (111); response to UV-A (16)
